Relations of Homo sapiens VWA5B1 in curated interaction databases, through Pathway Commons

VWA5B1 interacts with H2BC21 (IntAct/BioGRID) [PMID 30021884].